NUDT18 (Homo sapiens): relations recorded in MSigDB transcription factor motif sets

NUDT18 has its expression controlled by CEBPA; FOXD1; FOXF2; REPIN1; TCF12.